Myocardial Ischemic-Reperfusion Injury
Homo sapiens, miEAA, HMDD precursor

microRNAs (15):
hsa-let-7b hsa-mir-125b-1 hsa-mir-125b-2 hsa-mir-146a hsa-mir-15a hsa-mir-15b hsa-mir-195 hsa-mir-208a hsa-mir-21 hsa-mir-221 hsa-mir-29a hsa-mir-376b hsa-mir-384 hsa-mir-499a hsa-mir-613
